# OXCARBAZEPINE

Organism: Homo sapiens
Source: Harmonizome dataset DGIdb Drug Targets 2026
Set type: drug
Association: protein-drug associations by data aggregation and curation
Measurement: association by data aggregation

A dibenzoazepine derivative, having a carbamoyl group at the ring nitrogen, substituted with an oxo group at C-4 of the azepeine ring which is also hydrogenated at C-4 and C-5. It is a anticholinergic anticonvulsant and mood stabilizing drug, used primarily in the treatment of epilepsy. (Chemical Entities of Biological Interest Ontology, CHEBI_7824)

Genes (18):
UGT1A8 UGT1A7 UGT1A10 UGT1A9 SCN11A HLA-DRB1 SCN5A HLA-B SCN7A SCN3A SCN2A SCN4A SCN8A SCN1A SCN10A SCN9A ABCB1 VDR

Link: https://dgidb.org/results?searchType=drug&searchTerms=OXCARBAZEPINE
